# PMC10328386-DataSheet 1.pdf-1-LRRK2 LRRK2

Organism: Homo sapiens
Source: Enrichr library Rummagene kinases
Set type: gene sets mined from supplementary tables of open-access papers
Resource: https://rummagene.com/

Genes (42):
- MAPK1 (mitogen-activated protein kinase 1)
- MDM4 (MDM4 regulator of p53)
- MICAL2 (microtubule associated monooxygenase, calponin and LIM domain containing 2)
- MSH2 (mutS homolog 2)
- MYB (MYB proto-oncogene, transcription factor)
- NAV3 (neuron navigator 3)
- NF2 (NF2, moesin-ezrin-radixin like (MERLIN) tumor suppressor)
- NOTCH3 (notch receptor 3)
- NTRK3 (neurotrophic receptor tyrosine kinase 3)
- OR4A5 (olfactory receptor family 4 subfamily A member 5)
- OR4A8 (olfactory receptor family 4 subfamily A member 8 (gene/pseudogene))
- PAK5 (p21 (RAC1) activated kinase 5)
- PDAP1 (PDGFA associated protein 1)
- PDGFRB (platelet derived growth factor receptor beta)
- PIK3R2 (phosphoinositide-3-kinase regulatory subunit 2)
- PLK2 (polo like kinase 2)
- PPP6C (protein phosphatase 6 catalytic subunit)
- PTPRK (protein tyrosine phosphatase receptor type K)
- RAB40A (RAB40A, member RAS oncogene family)
- RAB40AL (RAB40A like)
- RAB40B (RAB40B, member RAS oncogene family)
- RAD21 (RAD21 cohesin complex component)
- RAF1 (Raf-1 proto-oncogene, serine/threonine kinase)
- RBM10 (RNA binding motif protein 10)
- RPL5 (ribosomal protein L5)
- RPS6KA4 (ribosomal protein S6 kinase A4)
- SDHD (succinate dehydrogenase complex subunit D)
- SIN3A (SIN3 transcription regulator family member A)
- SLC44A3 (solute carrier family 44 member 3)
- SMAD3 (SMAD family member 3)
- SNX25 (sorting nexin 25)
- SOX2 (SRY-box transcription factor 2)
- STK40 (serine/threonine kinase 40)
- SYK (spleen associated tyrosine kinase)
- TET1 (tet methylcytosine dioxygenase 1)
- TOP1 (DNA topoisomerase I)
- TRAF2 (TNF receptor associated factor 2)
- TRRAP (transformation/transcription domain associated protein)
- U2AF1 (U2 small nuclear RNA auxiliary factor 1)
- VHL (von Hippel-Lindau tumor suppressor)
- XRCC4 (X-ray repair cross complementing 4)
- YES1 (YES proto-oncogene 1, Src family tyrosine kinase)

Study: PMC10328386
